# actin nucleation

Organism: Gallus gallus
Source: Gene Ontology annotations
Aspect: biological process
Evidence codes: IEA electronic annotation

The initial step in the formation of an actin filament, in which actin monomers combine to form a new filament. Nucleation is slow relative to the subsequent addition of more monomers to extend the filament.

Genes annotated directly: involved in, IEA (7):
FMN1 LMOD1 LMOD2 LMOD3 SPIRE1 SPIRE1L SPIRE2

Further genes annotated to more specific terms (13):
ACTR2, ACTR3, ARPC1A, ARPC1B, ARPC2, ARPC3, ARPC4, ARPC5, ARPC5L, IQGAP2, JMY, WASHC1, WHAMM

Identifier: GO:0045010
Synonyms: actin filament nucleation
Parent terms: is a actin filament organization
Child terms with annotated genes: Arp2/3 complex-mediated actin nucleation (13); 'de novo' actin filament nucleation (1)
